multiple epiphyseal dysplasia
Homo sapiens, Rat Genome Database disease ontology annotations

An osteochondrodysplasia that has material basis in defective cartilage mineralization into bone which results in irregular ossification centers of the located in hip or located in knee. The disease has symptom fatigue, has symptom joint pain.

Identifier: DOID:12721
Synonyms: epiphyseal dysplasia; MED; polyepiphyseal dysplasia
Parent terms: is a osteochondrodysplasia
Child terms with annotated genes: multiple epiphyseal dysplasia 5 (1); multiple epiphyseal dysplasia 4 (1); multiple epiphyseal dysplasia 7 (1); multiple epiphyseal dysplasia 1 (2); multiple epiphyseal dysplasia due to collagen 9 anomaly (3); multiple epiphyseal dysplasia with myopia and deafness (1)
Evidence codes: IAGP association of genotype and phenotype; ISS sequence or structural similarity

Genes annotated directly (8):
- COMP (cartilage oligomeric matrix protein): IAGP from ClinVar; IAGP from ClinVar PMID:11565064; IAGP from ClinVar PMID:12483304; 3 more
- SLC26A2 (solute carrier family 26 member 2): IAGP from ClinVar PMID:10465113
- CANT1 (calcium activated nucleotidase 1): IAGP from ClinVar PMID:28492532
- ALPL (alkaline phosphatase, biomineralization associated): IAGP from ClinVar PMID:10679946
- MATN3 (matrilin 3): IAGP from ClinVar; IAGP from ClinVar PMID:11479597; IAGP from ClinVar PMID:14729835; 2 more
- FGFR1 (fibroblast growth factor receptor 1): IAGP from ClinVar PMID:25741868
- YARS2 (tyrosyl-tRNA synthetase 2): IAGP from ClinVar PMID:25638461
- COL9A2 (collagen type IX alpha 2 chain): IAGP from ClinVar PMID:25741868

Further genes annotated to more specific terms (4):
COL1A1 COL2A1 COL9A1 COL9A3
